autosomal dominant intellectual developmental disorder 6
Drosophila melanogaster, Alliance of Genome Resources disease annotations

An autosomal dominant intellectual developmental disorder that has material basis in an autosomal dominant mutation of the GRIN2B gene on chromosome 12p13.1.

Identifier: DOID:0070036
Synonyms: autosomal dominant intellectual developmental disorder 6, with or without seizures; autosomal dominant mental retardation 6; autosomal dominant mental retardation 6, with or without seizures; autosomal dominant non-syndromic intellectual disability 6; INTELLECTUAL DISABILITY, AUTOSOMAL DOMINANT 6; MRD6
Parent terms: is a autosomal dominant intellectual developmental disorder; is a visual epilepsy
Evidence codes: IEA electronic annotation

Associated genes (1):
- Nmdar2 (NMDA receptor 2): implicated via orthology, IEA based on GRIN2B (Hsa)
